DGIdb Drug Targets 2026
Organism: Homo sapiens
Source: Harmonizome
Sets of proteins targeted by drugs by data aggregation

BCL6, HSP90AB1, HSP90AA1, ALK (ONALESPIB)
SMAD3, IDH1 (DOLASTATIN 12)
ALOX5, PTGS1, PTGS2, PPARG (BALSALAZIDE; A monohydroxybenzoic acid consisting of 5-aminosalicylic acid (mesalazine) linked to 4-aminobenzoyl-beta-alanine via an azo bond. (Chemical Entities of Biological Interest Ontology, CHEBI_267413))
ADRB2 (MILVETEROL)
ACHE, BCHE, ALOX15, CYP1A2, CYP2D6, CYP3A4 (TACRINE)
ADORA1, ADORA2B, ADORA3, ADORA2A (ROLOFYLLINE)
B2M, IFNG, CSF2, IL2, SMN1 (AMIKACIN; An amino cyclitol glycoside that is kanamycin A acylated at the N-1 position by a 4-amino-2-hydroxybutyryl group. (Chemical Entities of Biological Interest Ontology, CHEBI_2637))
TEC, BMX, BTK (ZYBT1)
ADORA2B, ADORA1, ADORA3, ADORA2A (TCPA)
EML4, ALK, ROS1 (IRUPLINALKIB)
BDKRB2 (FASITIBANT CHLORIDE)
WT1, CALCA, PIK3CG, PIK3CB (RECOMBINANT ACTIVIN)
FPR1, FPR2 (T-BOC-FLFLF)
NFE2L2, CYP3A4, AR (TEBUFENOZIDE; A carbohydrazide that is hydrazine in which the amino hydrogens have been replaced by tert-butyl, 3,5-dimethylbenzoyl and 4-ethylbenzoyl groups respectively. It is an insecticide used widely against caterpillars. (Chemical Entities of Biological Interest Ontology, CHEBI_38452))
BTK (LFM-A13)
PPARD, AR (FOLPET)
AR (BIAPENEM)
ATM, PTEN (KU-55933)
BDKRB1 (B-10356)
AR (LORACARBEF)
APEX1, MAPK1, CYP3A4 (MUNDULONE ACETATE)
NR3C1, AR (FLUPREDNISOLONE)
ADRB3 (BITOLTEROL)
ADRA2B, ADRA2A, ADRA2C (RS79948)
CHRM4, CHRM2, CHRM3, CHRM1, ATAD5 (VINCAMINE)
ABCC8, KCNJ11 (TOLBUTAMIDE SODIUM)
TNF, ADRB1, ADRB2 (TIMOLOL MALEATE)
AKT2, AKT1 (BAY-1125976)
NR3C2, AR (CANRENOATE POTASSIUM)
JAK2, BRD4, JAK1, TYK2, JAK3, FLT3 (FEDRATINIB)
